Organism: Macaca mulatta
Source: Gene Ontology annotations
Aspect: biological process
Evidence codes: IEA electronic annotation; ISS sequence or structural similarity

Genes annotated directly (4):
- MSX1 (msh homeobox 1): involved in, IEA; ISS
- CHD7 (chromodomain helicase DNA binding protein 7): involved in, IEA
- ALDH1A3 (aldehyde dehydrogenase 1 family member A3): involved in, IEA
- SMCHD1 (structural maintenance of chromosomes flexible hinge domain containing 1): involved in, IEA

Further genes annotated to more specific terms (3):
SIX4, SIX1, STRA6

GO term: nose development
The process whose specific outcome is the progression of the nose over time, from its formation to the mature structure. The nose is the specialized structure of the face that serves as the organ of the sense of smell and as part of the respiratory system. Includes the nasi externus (external nose) and cavitas nasi (nasal cavity).
Identifier: GO:0043584
Synonyms: nasus development
Parent terms: is a sensory organ development; part of respiratory system development
Child terms with annotated genes: olfactory placode formation (2); nose morphogenesis (1)
